Ataxia, Appendicular
Homo sapiens, Enrichr library DisGeNET

Set type: genes associated with a disease
Resource: https://www.disgenet.org

Genes (56):
CACNB4, BEAN1, EEF2, SETX, AFG3L2, MAN2B1, NPC1, SYNE1, SPTBN2, SCARB2, KCND3, ABCB7, TGM6, SCN1B, SCN8A, ATXN10, HCN1, ATXN2, UBA5, NOP56, APTX, CP, ARCN1, CSTB, STUB1,
ATP7A, FXN, UROC1, CLCN2, TMEM240, CACNA2D2, POLG, ELOVL5, SLC2A1, KCNC3, SLC9A1, PMPCA, PRNP, EGR3, MME, FGF12, PRICKLE1, ABCD1, ANO10, ATXN3, WWOX, SYT14, SQSTM1, CACNA1A, TPP1,
TBP, GABRA4, GABRA1, PDYN, ATXN1, SIL1
